Organism: Mus musculus
Source: miEAA, miRPathDB GO Biological process mature

microRNAs (2):
mmu-miR-1960, mmu-miR-682

microRNA set: positive regulation of proteolysis involved in cellular protein catabolic process
